Pathway: chondroitin sulfate biosynthesis
Species: Homo sapiens
Database: HumanCyc, ConsensusPathDB

Genes (21):
CHPF B3GAT1 B3GALT6 XYLT2 XYLT1 B3GAT3 CHST2 B3GAT2 CSGALNACT2 CHST13 UST CHSY1 CHST7 CHPF2 CHST12 CHST11 CHST15 CHST3 CSGALNACT1 B4GALT7 CHSY3
